# Transcription regulation by bZIP transcription factor

Organism: Homo sapiens
Source: Harmonizome dataset PANTHER Pathways
Set type: pathway
Association: protein-pathway associations from curated pathways
Measurement: association by literature curation

Genes (42):
- CREB3L3 (cAMP responsive element binding protein 3 like 3)
- TAF6 (TATA-box binding protein associated factor 6)
- TAF9B (TATA-box binding protein associated factor 9b)
- GTF2A2 (general transcription factor IIA subunit 2)
- PRKAR1A (protein kinase cAMP-dependent type I regulatory subunit alpha)
- PRKAR1B (protein kinase cAMP-dependent type I regulatory subunit beta)
- CREB3L2 (cAMP responsive element binding protein 3 like 2)
- GTF2H3 (general transcription factor IIH subunit 3)
- TAF11 (TATA-box binding protein associated factor 11)
- POLR2H (RNA polymerase II, I and III subunit H)
- GTF2E1 (general transcription factor IIE subunit 1)
- TAF4 (TATA-box binding protein associated factor 4)
- TBPL1 (TATA-box binding protein like 1)
- TBPL2 (TATA-box binding protein like 2)
- MTERF2 (mitochondrial transcription termination factor 2)
- TBP (TATA-box binding protein)
- TAF7 (TATA-box binding protein associated factor 7)
- GTF2H4 (general transcription factor IIH subunit 4)
- POLR2L (RNA polymerase II, I and III subunit L)
- POLR2E (RNA polymerase II, I and III subunit E)
- GTF2H1 (general transcription factor IIH subunit 1)
- GTF2F1 (general transcription factor IIF subunit 1)
- TTF2 (transcription termination factor 2)
- GTF2B (general transcription factor IIB)
- TAF8 (TATA-box binding protein associated factor 8)
- CREB5 (cAMP responsive element binding protein 5)
- CREBBP (CREB binding lysine acetyltransferase)
- TAF9 (TATA-box binding protein associated factor 9)
- GTF2F2 (general transcription factor IIF subunit 2)
- TAF12 (TATA-box binding protein associated factor 12)
- PRKAR2B (protein kinase cAMP-dependent type II regulatory subunit beta)
- CREB3L4 (cAMP responsive element binding protein 3 like 4)
- EP300 (EP300 lysine acetyltransferase)
- GTF2A1 (general transcription factor IIA subunit 1)
- TAF2 (TATA-box binding protein associated factor 2)
- TAF1C (TATA-box binding protein associated factor, RNA polymerase I subunit C)
- GTF2E2 (general transcription factor IIE subunit 2)
- PRKAR2A (protein kinase cAMP-dependent type II regulatory subunit alpha)
- POLR2F (RNA polymerase II, I and III subunit F)
- POLR2C (RNA polymerase II subunit C)
- CREB3L1 (cAMP responsive element binding protein 3 like 1)
- GTF2A1L (general transcription factor IIA subunit 1 like)

Link: http://www.pantherdb.org/pathway/pathDetail.do?clsAccession=P00055
